Organism: Homo sapiens
Source: Enrichr library Virus-Host PPI P-HIPSTer 2020
Set type: human proteins that interact, or are predicted to interact, with a virus or viral protein
Resource: http://phipster.org/

Genes (38):
APP, ATM, B2M, BAG3, BRCA1, CD8A, CDK2, CUL1, EGFR, ELAVL1, EP300, EZR, FN1, GRB2, GSK3B, MSN, NPM1, RB1, RBL2, SFN, SIRT1, SQSTM1, SRC, STAT1, STAT3,
SUMO1, TP53, TRIB3, UBC, VARS1, VCAM1, VCP, YWHAB, YWHAE, YWHAG, YWHAH, YWHAQ, YWHAZ

Gene set: Human parechovirus 4 RNA-dependent RNA Polymerase
